Organism: Homo sapiens
Source: Probes & Drugs

Targets (11):
- APEX1 (apurinic/apyrimidinic endodeoxyribonuclease 1): biochemical pActivity 4.75
- KDM4E (lysine demethylase 4E): biochemical pActivity 6.0
- L3MBTL1 (L3MBTL histone methyl-lysine binding protein 1): biochemical pActivity 5.0
- GAA (alpha glucosidase): biochemical pActivity 4.88
- POLB (DNA polymerase beta): biochemical pActivity 4.7
- FBXO3 (F-box protein 3): biochemical pActivity 4.5
- KMT2A (lysine methyltransferase 2A): biochemical pActivity 4.5
- THRB (thyroid hormone receptor beta): biochemical pActivity 4.4
- ALDH1A1 (aldehyde dehydrogenase 1 family member A1): biochemical pActivity 4.55
- MAPT (microtubule associated protein tau): biochemical pActivity 4.65
- MEN1 (menin 1): biochemical pActivity 4.5

Compound: PD124200
